PAX8 (paired box 8)
Homo sapiens, ChEA3, Enrichr query co-occurrence library

Content: the 300 genes that most often appear with the factor in gene lists submitted for enrichment analysis

Co-occurring genes (299):
NCOA3 HOOK2 PXDN EGR1 DLEC1 BHLHE40 MYC MRTFA PTP4A3 ATF3 EGFR DDR2 FOS SMAD3 JUN CDKN1A FGFR1 CCND1 COL1A1 GATA3 KLF4 SOX9 FGFR2 AURKB HOOK1
CXXC1 FANCA RUNX1 TINAGL1 PLPPR3 CACNA1A NR4A2 PPARG HMGA2 THBS1 CYP1B1 DUSP6 MAFB CELSR1 HHAT ESR1 FN1 KIT PKN1 MECOM HSPB1 TNS1 NFKBIA LAMC2 CD44
NDRG1 SERPINE1 LGALS3 LEF1 NFIB CXCR4 NAV2 ETS1 CCN1 ADGRG1 EPAS1 LPAR1 LRIG1 CEBPD CXCL10 GATD3 PRDM16 EDN1 STAT1 BCL2 SERPINB8 FZR1 SGK1 KRT8 CCL2
PTGS2 VSIG2 DNPEP IGFBP3 KCNMA1 HNF1B ATP1B1 MMP2 VEGFA PDPK1 MELTF EHF DDR1 PBX1 TGFBR2 FOSL1 POLR1G CDK6 PRKCSH SGK3 LAMB3 FOSL2 ID2 GNAS PDGFRA
DSP TGFBI DUSP12 CTDSP2 ID1 ANK1 CSTB PAX6 EMP1 BMP4 IL1B JAG1 GDF15 TGM2 GADD45A KRT19 NR4A1 ICAM1 DDIT4 CHD6 FHL2 PRDM1 AHNAK BMP7 MMP9
SOX2 CHEK2 PLAU TNC CCND2 GLI2 C1QTNF1 KLF6 PAX2 S100A4 MET TFAP2A SDC4 EBF1 TCF7L2 GATA2 NR2F2 RORA KRT18 HIF1A IGFBP5 IER3 NOTCH1 PDGFB SLC6A2
ELF3 PRNP IGF1R GADD45B KRT7 CREB5 ERBB3 WT1 ANXA2 TPM1 PMAIP1 MAF DPYSL2 COL5A1 LOXL2 HMOX1 AKAP12 SOX4 ARL4C CPA4 VDR CREB3L1 CEBPB PAX5 GPX3
NFKB2 ARID5B ID3 CASZ1 REXO2 NCAM1 ZFP36L1 EPHA2 NELL2 PDGFA DUSP4 NR5A2 WFDC2 KLF5 JUNB SLC7A11 SCNN1A RUNX2 GLIS3 RAP1GAP GPNMB BTG2 NR5A1 FGFR3 ADM
NRG1 JUP APOE NPPC EPHB2 NR4A3 IRF1 TBX2 PRRX1 SLC7A5 TIMP3 SMIM29 ASS1 MSX1 PDGFRB GSN VIM TRIM2 ABCA1 FOSB PRKCA EGR3 VAV3 MEIS1 VCAN
LRP2 LMNA CDKN2A CEBPA NR3C1 GPRC5C ACTA2 PAX3 NFE2L2 RUNX3 ANPEP GATA4 PITX2 C3 CD74 ETV5 SOX17 PCDH7 MITF HOXA5 ZBTB16 ABCC3 PDE4D BCL6 DUSP5
PTPRN2 SLCO4A1 MAP4K4 FOXO1 HOXB2 ETV4 FGF1 LTBP3 COL3A1 TBX3 FOXO3 MYLK FOXA2 CDH2 HNF4A TXNIP ZFP36 TSC22D3 NPAS2 PRSS23 NTN1 FASN MUC1 MME RGS2
SHANK2 EGR2 NTRK2 TRIB1 MEIS2 PCDHGA5 PDLIM1 STAT3 TBX15 FOXP1 ETS2 ANXA1 SLC2A1 G0S2 CDKN1C ADRB2 CA2 LHFPL3 MSX2 POLR2D TFCP2L1 IRF6 PTPRF CYP26B1
